Set: ZC3H14
Species: Homo sapiens
Database: Harmonizome dataset Pathway Commons Protein-Protein Interactions
Description: zinc finger CCCH-type containing 14. ZC3H14 belongs to a family of poly(A)-binding proteins that influence gene expression by regulating mRNA stability, nuclear export, and translation (Kelly et al., 2007 [PubMed 17630287]).[supplied by OMIM, Mar 2010] (NCBI Entrez Gene Database, 79882)
Link: http://www.ncbi.nlm.nih.gov/gene/79882
Set type: interacting protein
Association: protein-protein associations from low-throughput or high-throughput protein-protein interaction data
Measurement: association by data aggregation

Genes (241):
HNRNPA2B1 FUBP1 MRM1 AIMP2 DHX15 SON RPS7 RPS19BP1 PRP4K CELF1 HNRNPA3 RPL27A HNRNPL QARS RBM14 RPS9 KRT14 ILF3 CDC5L RPS29 CIRBP SNRPD2 RPS26 DDX39B KRT20
SLC25A5 EMG1 NRF1 FMR1 RPL31 CCDC9 RPS3A DHX8 MRPS12 SSB RPL4 RPL19 RPS4X THRAP3 RPL8 H4C6 UBAP2 RPL35 RBM8A TRA2A RPS13 STRAP HNRNPM RPL28 MARS1
IARS1 RPS17 SRSF7 AQR SNRPB SF3B1 H2BC7 UBC H1-10 SRRM2 SRSF1 ACLY UBE2S RPS15A EFTUD2 H3-4 MRPL16 ZNF207 RBM42 RPS24 PGAM5 HNRNPAB RPS28 HECW2 AIMP1
RPS8 LRPPRC RPL10 ALYREF SRSF2 H1-2 RPS14 VIM MAGOH MAGOHB KRT9 ERH RPL13A BCAS2 SRSF8 NUDT21 RPS6 BCLAF1 DECR1 POLR2E SRP14 HNRNPDL TOE1 DDX3X GTPBP10
RPL6 CDC40 LRRC42 DAP3 DHX9 PARN SNW1 SNRNP40 SIRT7 EIF4A3 RPL23 IGF2BP2 SNRNP200 PABPN1 FUS ZC3H13 RPL23A RPL26 LARS1 RPS2 SNRNP70 H2AC1 KRT16 HNRNPD RPL7
SRSF6 RBM39 HNRNPC RPL17 KRT1 PRPF19 PLRG1 ANXA2 MRPS7 SF3A1 YTHDC1 RPL15 SF3B3 SNRPD3 DARS1 HSPA8 HSPA1B EPRS1 HSPA9 DDX39A SUMO2 KARS1 SRSF4 DDX17 RPL7A
RNPS1 H2AC7 FYTTD1 YBX1 FCF1 RPS10 CNBP PPIE YBX3 CASC3 RPS11 RPL22 SNRPA1 THUMPD3 RPS18 H1-5 SYNCRIP HNRNPH2 SRRM1 SF3B2 FUBP3 CWC22 RPL26L1 HNRNPR HNRNPA0
SCAF1 RPL21 RPL38 CSDE1 PATL1 PABPC1 KHSRP HNRNPA1 ZC3H11A RARS1 ACIN1 RPL13 NOP16 C1QBP SNRPD1 RPL24 RPL32 EXOC7 TUBA1B CDKN2AIP RPL3 KHDRBS1 HNRNPU TRA2B EEF1E1
XRCC6 RPS3 RALY SAP18 RBMX PRPF8 MRPS23 CWC15 RPL5 CAPRIN1 CHTOP HNRNPH1 DDX5 ELAVL1 SRSF3 G3BP1 HPSE FGFBP1 RNF2 NUCLEOLIN CPSF7 PRMT1 UBA52 SERBP1 HNRNPF
SRSF10 CRNKL1 CPSF6 MATR3 PNN XAB2 RPL18 ILF2 RPS25 HNRNPK SRSF9 SSBP1 PYM1 XRN2 SRSF12 RBM22
